Gene set: KYSE510
Species: Homo sapiens
Database: Harmonizome dataset DepMap CRISPR Gene Dependency
Description: Esophageal Squamous Cell Carcinoma cell line (Cancer Dependency Map)
Link: https://depmap.org/portal/cell_line/ACH-000824
Set type: cell line
Association: gene-cell line associations by sensitivity of cell line to gene knockdown
Measurement: relative cell proliferation

Genes (305):
DLGAP1, LPIN2, DTNA, GALNT1, ZNF396, ZSCAN30, METTL4, CETN1, CLUL1, TSHZ3, COLEC12, ENOSF1, SLC30A8, EMILIN2, MAPRE2, SAMD12, ADCYAP1, NADSYN1, KRTAP5-9, FGF3, TRPC6, TTC23, COLEC10, PPFIA1, MYOM1,
LRRK1, ZNF397, SLCO3A1, TNFRSF11B, CHSY1, NID2, ZNF536, ENPP2, FAM187B, MCTP2, MYL12A, PGPEP1L, LAIR2, MYL12B, AARD, ANO1, ASXL3, SNTB1, PTGDR, SEMA4B, CABLES1, LRRC4C, FGF19, FGF4, ZNF24,
MEF2A, SYNGR4, HDDC3, VPS33B, CTTN, CCN3, FRMD6, DHCR7, ARRDC4, ODAD1, RNF139, PRR5L, DEPTOR, RGMA, NOMO2, STOX2, U2AF1L4, TARS3, ETV2, CPT1A, NTN5, ST8SIA2, MMP7, FXYD5, MMP20,
TESMIN, SACK1A, FAM114A1, FFAR1, CFAP300, SH3BGR, TTC24, ARHGAP33, COL14A1, ATP4A, RAG2, PSG8, SPHK2, NTF4, LDLRAD2, ANKRD29, LAX1, FES, S100A5, ABHD3, TGIF1, APIP, B4GALT6, PTPRK, DSC1,
HELT, OR6K3, APLP1, GAREM1, PCMTD1, FAM222A, CAT, LILRA1, ACAN, MRGPRF, MRGPRD, TAAR6, UPK1A, PGR, RCCD1, PSG6, MOCOS, FGF21, MMP8, SELENOS, HAPLN3, RARG, PCDHB8, ALDH1A3, SMCHD1,
CERS3, IGHMBP2, SMIM14, NLRP7, ABCA13, MMP27, TMEM143, DRC9, FAM174B, ZCWPW2, TRIM17, IMPACT, ANGPTL5, NPBWR1, ZNF565, PRKCG, PSG2, FXYD3, CABYR, MYBPC2, GNG2, SLC7A6, CD22, CTRB1, TULP2,
SORBS2, APOD, GAPDHS, ADM5, ARL4A, BTNL3, H2BC14, NTRK3, SIPA1L3, APBB2, RPRD1A, LRCH3, DSG3, LRFN3, KLHDC4, UBE2V2, CACNG8, BIVM, OSBPL1A, DSC3, LPA, MMP10, ALKBH6, PPDPFL, GDPGP1,
ZNF562, LGALS7B, ATAD2, CTAGE1, FCRL5, MYADM, C2orf80, PRAMEF20, NOL4, PSAP, KRTAP5-10, MAG, BLM, DDX19A, MSLN, OR2M3, CHRNA9, STEEP1, OTOS, ENTHD1, TMSB4X, MEPE, CEP126, UBE2K, SULT2B1,
ARPIN, IGFLR1, RGS11, FLT3LG, ZDHHC5, MYEOV, UBE2J2, LILRA4, PFKFB1, CSF1R, VN1R4, USF2, SV2B, NME4, PIK3R2, CR1L, PRELP, ARL1, RAG1, TNNI3, CCDC83, PRIMPOL, FBXO32, KLHL38, MAN2A2,
S100A2, FUT2, FADD, MMP1, WWC2, LRRC28, ZNF521, OR4F15, OR2T5, ECT2L, ING2, S100A12, EPN1, NBPF3, DEFB134, BCAT2, MAPK11, ENPP6, PCMTD2, NXN, ATP1B2, CHCHD7, FFAR2, TTC39C, SLC39A6,
PTDSS1, NFKBID, ZBTB32, PCDHB7, CEBPD, USP17L10, ZNF765, OR4F6, FIZ1, CACNG6, TTYH1, KLHL5, TMEM165, TDP2, S100A11, PRODH2, PRAMEF12, MAPRE3, ZNF263, ATL1, ZNF222, H2BC3, SYNE4, ZHX1, ZFAND5,
RBIS, SLC35D4, ENSA, H2AC1, OR4S1, HAS2, ZNF284, THAP3, CARD8, CEP55, NIN, KASH5, LRMDA, KRTAP5-3, SBSN, CLIP3, RLBP1, NMBR, SPACA4, FOLH1, S100A9, ZNF572, KRT15, FBRSL1, OR9G4,
CYP4X1, ZNF784, HRH4, CROCC, OR6B2
